Organism: Homo sapiens
Source: miEAA, miRTarBase mature

microRNAs (52):
hsa-miR-7845-5p, hsa-miR-124-3p, hsa-miR-4726-5p, hsa-miR-6768-3p, hsa-miR-6088, hsa-miR-548an, hsa-miR-6856-5p, hsa-miR-4472, hsa-miR-3622a-5p, hsa-miR-7110-5p, hsa-miR-3125, hsa-miR-3916, hsa-miR-3141, hsa-miR-4697-5p, hsa-miR-3202, hsa-miR-92a-2-5p, hsa-miR-4640-5p, hsa-miR-335-5p, hsa-miR-4476, hsa-miR-6850-3p, hsa-miR-3151-5p, hsa-miR-6842-5p, hsa-miR-185-3p, hsa-miR-4475, hsa-miR-6846-5p,
hsa-miR-4787-5p, hsa-miR-4708-5p, hsa-miR-4489, hsa-miR-4447, hsa-miR-6752-5p, hsa-miR-3158-5p, hsa-miR-4785, hsa-miR-6859-5p, hsa-miR-6762-5p, hsa-miR-4770, hsa-miR-4484, hsa-miR-4283, hsa-miR-1237-5p, hsa-miR-6134, hsa-miR-3194-5p, hsa-miR-6756-5p, hsa-miR-6758-5p, hsa-miR-4755-3p, hsa-miR-6766-5p, hsa-miR-4488, hsa-miR-7515, hsa-miR-6848-5p, hsa-miR-4651, hsa-miR-143-3p, hsa-miR-608,
hsa-miR-6876-5p, hsa-miR-6845-5p

microRNA set: CTXN1
